Organism: Dictyostelium discoideum
Source: Gene Ontology annotations
Aspect: biological process
Evidence codes: IBA biological aspect of ancestor

Genes annotated directly: involved in, IBA (4):
DDB_G0273679, DDB_G0285635, bdp1, DDB_G0273231

GO term: positive regulation of transcription by RNA polymerase III
Any process that activates or increases the frequency, rate or extent of transcription mediated by RNA polymerase III.
Identifier: GO:0045945
Synonyms: positive regulation of transcription from Pol III promoter; positive regulation of transcription from RNA polymerase III promoter; up regulation of transcription from RNA polymerase III promoter; up-regulation of transcription from RNA polymerase III promoter; upregulation of transcription from RNA polymerase III promoter
Parent terms: is a regulation of transcription by RNA polymerase III; is a positive regulation of DNA-templated transcription
Regulates: positively regulates transcription by RNA polymerase III
